# nuclear envelope

Organism: Danio rerio
Source: Gene Ontology annotations
Aspect: cellular component
Evidence codes: IBA biological aspect of ancestor; IDA direct assay; IEA electronic annotation; ISS sequence or structural similarity

The double lipid bilayer that encloses the nucleus, separating its contents from the cytoplasm. It consists of an inner and outer nuclear membrane, with an intermembrane space (20-40 nm wide, also called the perinuclear space) between them. The envelope is supported by the nuclear lamina and contains nuclear pore complexes, which regulate molecular transport.

Genes annotated directly (8):
- chmp7 (charged multivesicular body protein 7): is active in, IBA | located in, ISS; IEA
- nup42 (nucleoporin 42): colocalizes with, IBA
- chmp4ba (charged multivesicular body protein 4Ba): is active in, IBA | located in, ISS
- nemp1 (nuclear envelope integral membrane protein 1): is active in, IBA | located in, ISS
- dnajb6b (DnaJ heat shock protein family (Hsp40) member B6b): located in, IDA PMID:27642634
- mtmr8 (myotubularin related protein 8): is active in, IBA | located in, ISS; IEA
- si:dkey-24l11.2 (si:dkey-24l11.2): colocalizes with, IBA
- tor1 (torsin family 1): is active in, IBA | located in, IDA PMID:23028827

Genes annotated directly: located in, IEA (24):
- irag2 (inositol 1,4,5-triphosphate receptor associated 2)
- nup54 (nucleoporin 54)
- syne2a (spectrin repeat containing, nuclear envelope 2a)
- atr (ATR checkpoint kinase)
- lrrc59 (leucine rich repeat containing 59)
- nsmfb (NMDA receptor synaptonuclear signaling and neuronal migration factor b)
- napepld (N-acyl phosphatidylethanolamine phospholipase D)
- nup58 (nucleoporin 58)
- nup50 (nucleoporin 50)
- rae1 (ribonucleic acid export 1)
- syne1b (spectrin repeat containing, nuclear envelope 1b)
- si:ch211-137a8.2 (si:ch211-137a8.2)
- syne3 (spectrin repeat containing, nuclear envelope family member 3)
- dst (dystonin)
- zgc:112962 (zgc:112962)
- tmem43 (transmembrane protein 43)
- syne1a (spectrin repeat containing, nuclear envelope 1a)
- si:dkeyp-82a1.6 (si:dkeyp-82a1.6)
- syne2b (spectrin repeat containing, nuclear envelope 2b)
- kpnb1 (karyopherin subunit beta 1)
- rnf180a (ring finger protein 180a)
- nxf1a (nuclear RNA export factor 1a)
- itsn1 (intersectin 1 (SH3 domain protein))
- tmpoa (thymopoietin a)

Genes annotated directly: located in, ISS; IEA (8):
- ran (RAN, member RAS oncogene family)
- plpp6 (phospholipid phosphatase 6)
- rogdi (rogdi atypical leucine zipper)
- banf1 (barrier to autointegration nuclear assembly factor 1)
- smpd4 (sphingomyelin phosphodiesterase 4)
- tmem170a (transmembrane protein 170A)
- sigmar1 (sigma receptor chaperone 1)
- atraid (all-trans retinoic acid induced differentiation factor)

Genes annotated directly: is active in, IBA (19):
parp6b, chmp5b, ipo13a, bnip3, nemp2, si:ch73-55i23.1, alox5ap, bnip4, sun2, ltc4s, sun1b, tor3a, ipo11, chmp6b, ipo13b, alox5a, cse1l, pla2g4c, chmp4bb

Genes annotated directly: located in, ISS (4):
chmp2a ctdnep1a ctdnep1b nrm

Further genes annotated to more specific terms (75):
tmem168a nup93 adra1aa tmem168b ranbp2 nup205 rrp12 unc50 xpo7 cptp nup214 sumo1 ndc1 pom121 clcc1 shisa10.1 suv39h1b nup153 si:dkey-12h9.6 tmem18 nup62l itprip nup133 bcl2b osbpl3b
cnep1r1 tmem53 adra1d si:ch211-117c19.1 spast xpo4 eny2 nup88 nup210 nup188 narf tprb maco1a tmem97 adra1ab gle1 noc4l cept1b nup160 cept1a nav3 tmem201 nup35 mcm3ap tmem120b
nxt2 adra1ba sephs1 nup107 xpot terb2 tmem147 nup85 tpra osbpl6 sort1b tmem38a nup98 seh1l rbm15 suv39h1a sun1a sort1a akap6 osbpl3a maco1b gchfr bmb tmem120aa si:ch1073-429i10.1

Identifier: GO:0005635
Parent terms: is a organelle envelope; part of nucleus; part of endomembrane system
Child terms with annotated genes: nuclear pore (34); nuclear lamina (3); nuclear membrane (80); microtubule organizing center attachment site (4); nuclear membrane protein complex (4)
